mitochondrial DNA depletion syndrome 1
Homo sapiens, GenCC gene-disease validity submissions

Identifier: MONDO:0011283

Genes (1):
- TYMP (thymidine phosphorylase): strong (autosomal recessive, Labcorp Genetics (formerly Invitae)) PMID:9924029 PMID:15781193; strong (autosomal recessive, PanelApp Australia) PMID:9924029 PMID:14757860; definitive (autosomal recessive, Natera)
